microRNA set: RNA polymerase I transcription regulator complex (GO:0000120)
Species: Mus musculus
Database: miEAA, GO Annotations indirect mature

microRNAs (9):
- mmu-miR-5125
- mmu-miR-3110-5p
- mmu-miR-3064-5p
- mmu-miR-290a-5p
- mmu-miR-3087-3p
- mmu-miR-292a-5p
- mmu-miR-3085-3p
- mmu-miR-3470b
- mmu-miR-3474
